Organism: Homo sapiens
Source: RegNetwork

Targets (5):
- TFEC (transcription factor EC)
- MITF (melanocyte inducing transcription factor)
- TFE3 (transcription factor binding to IGHM enhancer 3)
- TYRP1 (tyrosinase related protein 1)
- TYR (tyrosinase)

Regulator: TFEB (transcription factor EB)
